Compounds and their targets, DrugCentral
Organism: Dicentrarchus labrax

acetazolamide: Carbonic anhydrase (ca; pKi 5.24; enzyme)
hydroquinone: Carbonic anhydrase (ca; pKi 5.23; enzyme)
phenol: Carbonic anhydrase (ca; pKi 4.86; enzyme)
resorcinol: Carbonic anhydrase (ca; pKi 5.19; enzyme)
tannic acid: Carbonic anhydrase (ca; pKi 5.03; enzyme)
